Organism: Homo sapiens
Source: Enrichr library Virus-Host PPI P-HIPSTer 2020
Set type: human proteins that interact, or are predicted to interact, with a virus or viral protein
Resource: http://phipster.org/

Genes (12):
GRB2, ELAVL1, BRCA1, BAG3, STAT1, VCAM1, FN1, STAT3, ARRB2, EGFR, SRC, APP

Gene set: Human papillomavirus 143 transforming protein (gene: E6)
